monoatomic ion transmembrane transport
Candida dubliniensis CD36, Gene Ontology annotations

A process in which a monoatomic ion is transported across a membrane. Monatomic ions (also called simple ions) are ions consisting of exactly one atom.

Identifier: GO:0034220
Synonyms: ion membrane transport; transmembrane ion transport
Parent terms: is a monoatomic ion transport; is a transmembrane transport
Child terms with annotated genes: monoatomic cation transmembrane transport (39); monoatomic anion transmembrane transport (2)
Aspect: biological process
Evidence codes: IEA electronic annotation

Genes annotated directly (1):
- VMA7 (H(+)-transporting V1 sector ATPase subunit F): acts upstream of or within, IEA

Further genes annotated to more specific terms (40):
- ALR1 (Mg(2+) transporter)
- ATP1 (F1F0 ATP synthase subunit alpha)
- ATP2 (F1F0 ATP synthase subunit beta)
- CCH1 (Cch1p)
- CD36_10080 (H(+)-transporting V0 sector ATPase subunit e)
- CD36_12170 (H(+)-transporting V0 sector ATPase subunit d)
- CD36_12320 (H(+)-transporting V0 sector ATPase subunit c'')
- CD36_16990 (Zn(2+) transporter)
- CD36_46230 (metal cation transporter)
- CD36_70480 (fluoride transporter)
- CNH1 (Cnh1p)
- CTR1 (high-affinity Cu transporter)
- CTR2 (low-affinity Cu transporter)
- CUP5 (H(+)-transporting V0 sector ATPase subunit c)
- ENA2 (Na(+)-exporting P-type ATPase)
- FLC2 (flavin adenine dinucleotide transporter)
- FRP1 (Frp1p)
- FTH2 (Fth2p)
- FTR1 (high-affinity iron permease)
- FTR2 (Ftr2p)
- HAK1 (Hak1p)
- MID1 (Mid1p)
- MNR2 (putative Mg(2+) transporter)
- NHX1 (bifunctional K:H/Na:H antiporter)
- PMA1 (H(+)-exporting P2-type ATPase)
- PMC1 (calcium-transporting ATPase)
- PMR1 (Ca(2+)/Mn(2+)-transporting P-type ATPase)
- POR1 (porin)
- SMF12 (divalent metal ion transporter)
- STV1 (Stv1p)
- TOK1 (Tok1p)
- TRK1 (Trk1p)
- VMA10 (H(+)-transporting V1 sector ATPase subunit G)
- VMA11 (H(+)-transporting V0 sector ATPase subunit c')
- VMA13 (H(+)-transporting V1 sector ATPase subunit H)
- VMA2 (H(+)-transporting V1 sector ATPase subunit B)
- VMA4 (H(+)-transporting V1 sector ATPase subunit E)
- VMA5 (H(+)-transporting V1 sector ATPase subunit C)
- VPH1 (H(+)-transporting V0 sector ATPase subunit a)
- ZRT2 (low-affinity Zn(2+) transporter)
